Organism: Homo sapiens
Source: Harmonizome dataset Reactome Pathways 2024
Set type: pathway
Association: protein-pathway associations from curated pathways
Measurement: association by literature curation

Genes (13):
CNPY3, CTSB, CTSK, CTSL, CTSS, CTSV, HSP90B1, LGMN, TLR3, TLR7, TLR8, TLR9, UNC93B1

Gene set: Trafficking and processing of endosomal TLR
Link: https://reactome.org/PathwayBrowser/#/R-HSA-1679131
